Organism: Homo sapiens
Source: Harmonizome
Sets of proteins targeted by drugs by data aggregation

COMPOUND 72 [WO2013026806]: DYRK1B, DYRK1A
L-367,938: OXTR
COMPOUND 2 [PMID: 18295483]: FDPS
DESMOTEPLASE: PLG
ATL1102: ITGA4, ITGB1
[ASU7,23']Β-ANP-(7-28): NPR1
SITAXENTAN SODIUM: EDNRB, EDNRA
[TYR8]GNRH: GNRHR
AUTOLOGOUS PSMA-4SCAR-EXPRESSING T-CELLS 4SCAR-PSMA: FOLH1
ETHYL NITRITE [SPIRIT]: GMNN
N-1-ISOPROPYL-5-MEOT: HTR2A
PEMETREXED DIPOTASSIUM: GART, DHFR
BMS-193885: NPY1R
NARATUXIMAB EMTANSINE: CD37
EPLIVANSERIN: HTR2C, HTR2A
Γ-KTX1.7: KCNH6, KCNH2
ANTI-GPA33/CD3 MONOCLONAL ANTIBODY MGD007: GPA33, CD3G
GDC-0623: MAP2K7, MAP2K1, MAP2K2, NRAS
DIROXIMEL FUMARATE: KEAP1
ADH-1: CDH2
MRS2905: P2RY14
[LEU14, Ψ 13-14)]BOMBESIN: GRPR
NVP‐TNKS656: TNKS2, TNKS
DESULFATED GASTRIN-14: CCKBR
GSK-1023156A: YES1
GARENOXACIN: GLS
LEVALLORPHAN TARTRATE: OPRK1, OPRM1
PUTRESCINE: KCNJ4
  A four-carbon alkane-alpha,omega-diamine. It is obtained by the breakdown of amino acids and is responsible for the foul odour of putrefying flesh. (Chemical Entities of Biological Interest Ontology, CHEBI_17148)
5-(2-ETHOXYETHYL)-5-[4-(4-FLUOROPHENOXY)PHENOXY]PYRIMIDINE-2,4,6(1H,3H,5H)-TRIONE: MMP13
ICI 192605: TBXA2R

Collection: DGIdb Drug Targets 2026
